Organism: Homo sapiens
Source: ChEA3 tissue library, pancreas
Content: genes co-expressed with the factor in samples of this tissue

Co-expressed genes (300):
HECA, GIMAP6, ERG, EVI2B, CYRIA, SMAP2, LYN, C1orf162, ARHGEF6, STX11, PPP1R16B, NKG7, GYPC, GIMAP7, CD48, CYTIP, LCP2, MBNL3, GIMAP4, IKZF1, GIMAP5, SASH3, AIF1, BCL6B, TAGAP,
ARHGAP25, APBB1IP, RASSF2, HCLS1, ZEB2, BCL2, PIK3CG, CD52, RCSD1, TBX21, GAPT, AL078584.1, CALHM6, MKRN1, PTPRCAP, TYROBP, HCK, DOCK2, GIMAP8, TCP11L2, STK17B, C1orf115, MNDA, IK, S100A9,
C19orf38, JCAD, GIMAP1, STAP1, AC013264.1, CX3CR1, PRKCH, YY1AP1, CCL14, MIER1, RAB8B, PIK3R5, PLEK, IRF8, ZEB1, TFEC, RASSF5, GIT2, NCF2, TIPE2, SNX20, KLRB1, IPCEF1, FGR, GVINP1,
TRAK2, PNRC1, MEF2C, ELF1, FCGR3A, TRAT1, S100A8, GZMB, LILRA1, TRGC2, GZMA, DOCK8, ARHGAP31, PALM2AKAP2, TRAF3IP3, H4C13, ABI3, NFATC2, CD5L, MEOX2, LY86, TMEM71, ZCCHC2, EPB41, FAM107A,
GZMH, MYCT1, GMFG, CDC42SE2, H2AC16, HBA2, ZNF366, SLA, AQP9, CEACAM21, JAML, BCL2L2-PABPN1, CYBB, SP140, RPS27, LRRK2, LCP1, FGFBP2, BPGM, ZNF831, BTK, XXBAC-BCX360G3.2, XXBAC-BPG554J19.2, FYB1, S100A12,
PRKCQ, BCL2A1, IRAG2, FLI1, LSP1, CD244, GYPA, NFATC3, ZNF75A, HBB, TASL, WAS, GNLY, CASP1, IL16, CST7, CDYL, PRKCB, ETS1, SNCA, CLEC10A, RASSF3, CD53, GNGT2, TRAC,
RP11-206L10.8, IRF4, BTLA, LPL, PHOSPHO1, GPR65, SNRK, IRF2, CLIC2, HBA1, FABP4, CD2, GAB3, SSH2, NCKAP1L, CA1, ARHGDIB, TNFSF8, MPEG1, SIGLEC9, ZCCHC7, MXI1, NHSL2, FCGR3B, GBP5,
CARD6, PTPN22, GPR174, SIGLEC17P, THEMIS, CYFIP2, CISH, RIPOR2, EVI2A, SYK, FAM13B, PRF1, STK10, AC079325.6, PIP4K2A, NCF1B, CNOT6L, MORC3, TXLNB, P2RY10, ITGA4, L3MBTL3, SH2D1A, SPTA1, UBASH3A,
RIOK3, HNRNPA3P6, MSN, ADIPOR1, GIMAP2, DOK2, GRAP, KLF1, GYPB, SAMSN1, TNF, FCRL6, NCF1, ELK4, ALAS2, LILRA4, LRCH1, SPI1, ADGRE3, WIPF1, CLECL1, BANK1, CXCR1, BIN2, BCL11B,
NIN, MYO1G, ADGRE1, H3C11, H2AC8, PCMTD1, ARAP2, GPSM3, ANP32B, KLF3, RP11-849F2.7, CD86, SKAP1, HBM, NCF4, AC009950.1, IGLL5, CD3E, IFIT1B, FPR1, FLACC1, CD180, DCAF12, H1-3, TRGC1,
ANO2, NCR3, RUBCNL, RNF144B, YOD1, ARHGAP9, GNA14, CCDC69, H2BC14, FHDC1, TCL1A, DAB2, KLRC4-KLRK1, RP11-582E3.4, ERBIN, EIF4E3, CD247, PYHIN1, CTB-133G6.1, TRGV7, PREX2, MSX2P1, TNMD, CCL4, MATK,
DOCK10, APOL3, CD300A, PPP3R1, FCHO2, SIN3A, AKNA, IGHV4-34, ICAM3, PROK2, JAK2, P2RY13, TUT7, PTPRC, H2AC21, CELF2, RP11-543P15.1, FNBP1, H2AC14, PALMD, PREX1, HEMGN, H2AC20, RPL23AP42, BNIP2

Transcription factor: MBD2 (methyl-CpG binding domain protein 2)
